[4Fe-4S] cluster assembly
Rattus norvegicus, Gene Ontology annotations

The incorporation of four iron atoms and four sulfur atoms into an iron-sulfur cluster.

Identifier: GO:0044572
Synonyms: 4Fe-4S cluster assembly
Parent terms: is a iron-sulfur cluster assembly
Aspect: biological process
Evidence codes: IEA electronic annotation; ISO sequence orthology; ISS sequence or structural similarity

Genes annotated directly (5):
- Nfs1 (NFS1 cysteine desulfurase): acts upstream of, ISO | involved in, ISS; IEA; ISO
- Fdx2 (ferredoxin 2): acts upstream of, ISO
- Fxn (frataxin): acts upstream of, ISO | involved in, ISS; ISO
- Iscu (iron-sulfur cluster assembly enzyme): acts upstream of, ISO | acts upstream of positive effect, ISO | involved in, IEA; ISO
- Lyrm4 (LYR motif containing 4): acts upstream of, ISO
